Organism: Dictyostelium discoideum
Source: Gene Ontology annotations
Aspect: molecular function
Evidence codes: IBA biological aspect of ancestor; IEA electronic annotation

Genes annotated directly (1):
- uap1 (UDP-N-acetylgalactosamine pyrophosphorylase): enables, IEA; IBA

GO term: UDP-N-acetylglucosamine diphosphorylase activity
Catalysis of the reaction: N-acetyl-alpha-D-glucosamine 1-phosphate + UTP = diphosphate + UDP-N-acetyl-alpha-D-glucosamine.
Identifier: GO:0003977
Synonyms: UDP-N-acetylglucosamine pyrophosphorylase activity
Parent terms: is a uridylyltransferase activity
